GO term: p38MAPK cascade
Species: Xenopus tropicalis
Database: Gene Ontology annotations
Description: A MAPK cascade containing at least the p38MAPK (MAPK14) MAP kinase, or Hog1 in yeast. It starts with the activation of a MAP3K, and the consecutive activation of a MPK2K and of p38MAPK. The cascade can also contain an additional tier: the upstream MAP4K. The kinases in each tier phosphorylate and activate the kinases in the downstream tier. The p38MAPK cascade is activated by stress signals, including hyperosmolarity, as well as by G protein-coupled receptors, growth factors, and cytokines, and results in cellular responses such as cell proliferation, cell differentiation, apoptosis and inflammation.
Identifier: GO:0038066
Synonyms: p38 cascade; p38 MAPK cascade
Parent terms: is a MAPK cascade
Aspect: biological process
Evidence codes: IBA biological aspect of ancestor; IEA electronic annotation

Genes annotated directly (2):
- map3k20 (mitogen-activated protein kinase kinase kinase 20): acts upstream of or within, IEA
- mapk14 (mitogen-activated protein kinase 14): acts upstream of or within, IEA

Genes annotated directly: involved in, IBA (6):
- map3k15 (mitogen-activated protein kinase kinase kinase 15)
- map3k19 (mitogen-activated protein kinase kinase kinase 19)
- map3k2 (mitogen-activated protein kinase kinase kinase 2)
- map3k3 (mitogen-activated protein kinase kinase kinase 3)
- map3k4 (mitogen-activated protein kinase kinase kinase 4)
- map3k5 (mitogen-activated protein kinase kinase kinase 5)
